Disease: candidiasis, familial, 9
Species: Homo sapiens
Database: GenCC gene-disease validity submissions
Identifier: MONDO:0014642

Genes (1):
- IL17RC (interleukin 17 receptor C): limited (unknown, Labcorp Genetics (formerly Invitae)) PMID:20554964 PMID:25918342; strong (autosomal recessive, PanelApp Australia) PMID:25918342
